Organism: Homo sapiens
Source: ChEA3 tissue library, endocrine glands
Content: genes co-expressed with the factor in samples of this tissue

Co-expressed genes (300):
OR2J4P SP9 SPATA31E1 SLC6A19 RP11-1060J15.5 CFAP77 VSTM2B CTC-360J11.4 RP11-716A19.3 SRY CICP8 IL13 SLC22A14 ADORA2BP1 SMPD4P2 FO538757.2 NPAP1P6 RP11-126O22.11 OR7E105P OR4A16 SPACA1 RFPL4AP1 CALHM3 TPT1P11 TTC39DP
TRIM43 KRT18P39 GAGE12C GAGE12D MTND1P20 DNM1P49 SSU72L5 SSU72P6 CICP23 OR11K2P RP11-219G17.6 RP11-163O19.11 AC006509.4 CEACAM18 HMX2 UCMA PRR30 H2BW2 KARS1P1 OR2M5 SSU72L4 NBPF7P CAPN14 AIFM1P1 RP11-89B16.2
AC010522.1 GOLGA8EP THUMPD1P1 AC011406.2 POM121L12 RP11-564C4.4 CICP11 BCRP6 OR2M7 PGAM4P2 RP11-345P4.11 POTED RP11-347C12.12 RP11-433P17.1 TTTY25P RP11-536P16.4 RP11-216N14.5 TSBP1 KIR3DP1 UNC93B2 RP11-1378G18.1 KRT74 CYP2A7P1 RP11-90H3.1 HMGN2P30
AKR1B1P6 KRT17P1 UROC1 PDLIM1P3 AK4P5 AC092159.1 TMEM256P1 AC069282.6 AP000350.8 CTD-3148I10.9 FECHP1 RP11-344L13.1 TRBV7-9 CICP22 CIMAP1D KRTAP10-7 PRELID3BP10 FAM90A17 RP11-414H17.2 RP11-536P16.8 CT45A1 CYP2C59P RP11-4M23.4 PRAMEF6 USP17L22
AC009237.10 RP11-241F15.5 SLC32A1 KRTAP10-3 RP11-56P9.10 CTC-523E23.10 RP11-371E8.2 YPEL5P2 KIR2DS4 TECRP2 AC007322.3 AC010141.1 USP17L16P SPACA3 RP13-1056D16.2 KRTAP6-3 RP1-290I10.2 RNF151 RP11-293B20.2 RP11-356C4.6 HTR4 IGLV3-13 RBPJP6 RPL23AP4 CTD-3236F5.1
RPL7P25 NUDT19P5 KRT8P40 ZFRP1 RPS24P16 IMPDH1P11 PDCD6IPP1 RP11-640N20.8 PYDC1 GOLGA8DP CTB-96E2.2 PRDM9 RP11-281O15.7 ELMO2P1 PGLYRP1 CH507-152C13.4 MARK2P15 ABC14-864958H18.2 S100A7A SHMT1P1 SLC28A1 HAPLN4 ODF4 PLPPR5 ANKRD26P3
CHRNA2 PIEZO1P2 OR1X5P TBC1D21 MAGEB6B MRPS31P1 AC006461.2 TUBB8P3 KRT18P50 MTATP6P30 CUBNP1 DCAF13P2 ADAM6 HNRNPH1P2 RP11-382J24.2 GRPEL2P3 BX072566.1 PSMC1P13 ABCD1P2 AKR1C8 SLC22A8 RP11-883G10.1 GOLGA2P8 KB-1396H2.2 MTND2P13
KRT16P1 RPS4XP19 RP11-467J12.2 AL133244.1 SPATA8 RP11-129B9.2 WFIKKN1 MYBPHL RP11-528A4.3 FAM90A5 RP11-4K3__A.3 BCRP7 FIG4 MARCKSL1P1 EOMES GLDCP1 RP11-708L7.9 MTCO3P30 RP11-333A23.2 RP11-302F12.2 SEPTIN7P1 XRCC6P4 RP11-5N19.3 KCNV2 CICP26
RP11-674I16.1 RP11-262H14.5 KIR3DL1 UOX RP11-400K9.2 GPR32P1 CCDC87 TERF1P5 RFX8 GOT2P2 RP1-232L24.4 WFDC12 ANKRD53 PRR23B TYW3 THAP12P5 PROX2 MESP1 KRT18P24 RP11-104C4.2 RP11-745H7.1 PUDPP2 AC010150.1 RP11-115A14.1 OR8D2
RP1-102E24.9 OR2F1 RP11-667F9.1 CTD-3187F8.12 FOXD4L5 RP11-288K12.1 TMBIM7P KISS1R KRT25 RPS18P9 RABIF SUMO1P2 CPB2 RP11-440J4.2 REXO1L6P LLNLR-276E7.1 LAIR2 RP11-102M11.1 SEPHS1P1 LINC02881 RP11-178H8.3 RPL4P4 HSPD1P10 FZD9 AK6
RWDD4 GFRA3 TRIL DPP8 TSN PDE6H POLG2 USP17L9P NIPSNAP3A TM9SF4 KB-226F1.5 MTCYBP14 DNM1P34 LILRA1 HRH3 GSTA10P OR6C72P ZBTB5 RPL36AP15 CABP1 CTC-451A6.5 RP11-632K20.6 EEF1E1-BLOC1S5 TAS1R1 PRPSAP2
FCGR3B MYLKP1 ADGRE1 NPY2R GNAQP1 KRTAP10-11 RP11-144O23.22 FAM90A14 CFAP100 PNPLA8 GIN1 EGR4 DNM1P31 FAM90A12 FOLH1B ABCA4 KCTD6 KCNC1 GALR3 KRR1P1 GAPDHP48 HPSE2 RP11-548K12.1 PTMAP3 FAM201B

Transcription factor: PURG (purine rich element binding protein G)
